Organism: Bos taurus
Source: Gene Ontology annotations
Aspect: biological process
Evidence codes: IEA electronic annotation; ISS sequence or structural similarity

Genes annotated directly (1):
- ANXA6 (annexin A6): involved in, ISS

Genes annotated directly: involved in, IEA (6):
ADRA1A, ADRA1B, ATP2A2, TNNT1, TNNT2, TNNT3

Further genes annotated to more specific terms (69):
A0AAF6ZA83 ACTN3 ADRA2A ADRA2B ADRA2C ADRB2 ADRB3 AKAP9 ANK2 ATP1A2 ATP1B1 ATP2A1 BMP10 C5H12orf57 CACNA1C CACNB2 CALHM5 CALM2 CAV3 CHRM2 CHRM3 CTNNA3 DOCK4 DOCK5 DSC2
DSP EDN1 EDN2 F2R FKBP1A FKBP1B GJA5 GPER1 GRK2 HCN4 JUP KBTBD13 KCNJ2 KCNMA1 KCNQ1 LOC112445968 LOC783879 MYH7 MYLK MYOCD NMU NPPA OXT OXTR P2RX4
PLN PROK2 RNF207 RYR2 SCN10A SCN4A SCN5A SLC8A3 SLC9A1 SMAD7 SOD1 SPX SRF STRIT1 TACR2 TNNI3 TRPM4 ZC3H12A ZDHHC21

GO term: regulation of muscle contraction
Any process that modulates the frequency, rate or extent of muscle contraction.
Identifier: GO:0006937
Parent terms: is a regulation of muscle system process
Regulates: regulates muscle contraction
Child terms with annotated genes: regulation of smooth muscle contraction (28); regulation of striated muscle contraction (43); negative regulation of muscle contraction (8); positive regulation of muscle contraction (18)
